PMC10243915-uxad037 Suppl Supplementary Table s1a.pdf-211-CDC42BPG CDC42BPG
Homo sapiens, Enrichr library Rummagene kinases

Study: PMC10243915
Set type: gene sets mined from supplementary tables of open-access papers
Resource: https://rummagene.com/

Genes (23):
ALPK2, ARHGDIB, RGS14, USP37, DNAJB13, PCMTD2, AMD1, WWP2, MRPS23, RPS12, MAX, ATP11B, PLA2G10, NEURL1B, ASPHD2, GMPR, ZNF394, SMYD5, BICRA, CNIH1, CAMKMT, EMSY, CLPTM1
